Disease: inflammatory bowel disease (infantile ulcerative colitis) 31, autosomal recessive
Species: Homo sapiens
Database: GenCC gene-disease validity submissions
Identifier: MONDO:0030314

Genes (1):
- IL37 (interleukin 37): limited (unknown, Labcorp Genetics (formerly Invitae)) PMID:28181534 PMID:32114511; limited (autosomal recessive, PanelApp Australia) PMID:33674380
